Set: SCGB1D4
Species: Homo sapiens
Database: Enrichr library BioPlex 2017
Set type: proteins that physically interact with the named protein or belong to its complex
Resource: http://bioplex.hms.harvard.edu/

Genes (26):
ADAM9, ADGRV1, ARSK, BACE1, BCHE, C6orf120, CACNA2D1, CACNA2D2, CD109, CERCAM, CNNM1, CNTNAP3, COL6A2, EGFR, ERAP1, HSPA5, ITGA8, LAMA3, LARGE2, LNPEP, NAALAD2, PRUNE1, RNF130, SCARB1, TMEM67,
TXNDC16
